Organism: Candida albicans SC5314
Source: Candida Genome Database phenotype annotations

Genes whose perturbation gives this phenotype (1):
- CDR2 (Cdr2p): overexpression, homozygous diploid, classical genetics PMID:24060867

Phenotype: resistance to chemicals: increased (berberine)
Parent terms: is a resistance to chemicals: increased
